# CHMP1B

Organism: Homo sapiens
Source: miEAA, NPInter mature

microRNAs (8):
hsa-miR-181b-3p, hsa-miR-425-5p, hsa-miR-190a-5p, hsa-miR-455-3p, hsa-miR-493-5p, hsa-miR-489-3p, hsa-miR-369-3p, hsa-miR-4262
